dorsal margin photoreceptor cell
Drosophila melanogaster, FlyBase phenotype annotations (phenotypic class, or the anatomical structure affected)

Any eye photoreceptor cell (FBbt:00006009) that is part of some dorsal margin ommatidium (FBbt:02000000).

Identifier: FBbt:00004207
Parent terms: is a eye photoreceptor cell; part of dorsal margin ommatidium

Genes whose perturbation gives this phenotype (5):
- hth (homothorax): hth<B2> (somatic clone) PMID:14636555
- dsh (dishevelled): dsh<3> (ectopic) PMID:14636555; dsh<3> (somatic clone) PMID:14602079
- arm (armadillo): arm<act.hs.2sev> PMID:14602079
- wg (wingless): wg<ts.GMR> (ectopic) PMID:14602079; wg<αTub84B.PW> (ectopic, somatic clone) PMID:14602079; wg<Act5C.PS> (ectopic, somatic clone) PMID:14602079
- bi (bifid): bi<Qd-For> (ectopic) PMID:14602079
